Disease: Freeman-Sheldon syndrome
Species: Homo sapiens
Database: DisGeNET, all sources
UMLS: C0265224
Class: Disease or Syndrome

Score 0.3 or more (2):
MYH3, NALCN

Score 0.1 to 0.3 (5):
TNNI2, FBN2, ECEL1, RAB18, TBC1D20

Score below 0.1, mostly text-mined (19):
TPM2, TNNT3, ACTB, BTF3P11, CXADR, CYP2B6, DHODH, GHRH, IGF1, SMCP, MYBPC1, TNFRSF11B, CNTN3, CXCL12, TGFB1, TNFSF11, MOCOS, ZC4H2, H19
